Relations of Homo sapiens OTOF in curated interaction databases, through Pathway Commons

OTOF interacts with B2M (IntAct/BioGRID) [PMID 30021884]; BTG3 (IntAct) [PMID 35914814]; CCDC85C (BioGRID) [PMID 33961781]; H2BC21 (IntAct/BioGRID) [PMID 30021884]; H2BC9 (IntAct/BioGRID) [PMID 30021884]; HMGB2 (IntAct/BioGRID) [PMID 30021884]; SRPK2 (BioGRID) [PMID 26167880]; STK39 (BioGRID) [PMID 14563843]; TRIM67 (BioGRID) [PMID 36215168]; USP7 (BioGRID) [PMID 36243803].